# ZNF852 (zinc finger protein 852)

Organism: Homo sapiens
Source: ChEA3 tissue library, endocrine glands
Content: genes co-expressed with the factor in samples of this tissue

Co-expressed genes (300):
SLC25A17, CTD-2666L21.2, RP11-507K12.1, RBL1, YES1, PIP4K2C, LIN54, RP11-371E8.4, ZBTB11, RABGEF1, SOCS4, UMAD1, TRIM9, RNGTT, NUP58, ZNF136, CCDC136, BUD31, XPO6, ZNF410, ZNF35, SLC6A8, AMD1, ATF6, CDC25A,
SDCBP, ZNF823, SHOX2, YWHAG, TMEM38B, ZNF887P, ANKRD17, HACD2, ZNF622, MTND4P32, TMEM38A, ZNF420, ZSCAN20, ZNF700, PLD6, GET3, WDR49, ZNF625, RP4-814D15.1, CTD-2561J22.2, RBM24, LAMP2, FUBP1, AC004980.10, GPNMB,
ZNF367, RALGAPA1P1, HBS1L, SRPK2, UBE2S, OR2L1P, NCR3LG1, HDGFL1, FAM111B, SENP1, ATAD2, ZNF441, GPR3, GAPVD1, MAGEA12, RRAGD, PPM1AP1, PVR, CTDSPL2, ZNF844, ZNF878, EZH2, C17orf67, CSAG1, NUFIP2,
CDH24, ZNF625-ZNF20, NEU1, RPL23AP48, MCM7, THAP12P3, HMGB1P14, KLHL11, RP11-1070B7.2, HELLS, NFKBIB, PTGS2, KRT18P54, TAF9, HASPIN, ZNF620, RP11-330M2.4, CDK2, RLF, ODC1, MAGEA2B, WDR20, CHD8, ARL5B, OR2W6P,
MTND5P26, RP11-753G20.2, RPL21P121, PDE12, ZNF680P1, CTD-2540L5.9, ZHX1-C8orf76, CEND1, OVGP1, ELL, CFHR3, MFAP3, RGS13, RAB8B, IMPA1, AC073091.2, NPAT, DTL, PNP, ARHGAP5, CTD-2114J12.1, HCN3, MKLN1, DYRK3, LCORL,
MAGEC2, RPL23AP30, MYH13, TYW1B, STX19, VGF, LMTK2, RP11-959I15.1, KPNA4, ZNF235, TFRC, IPPK, C4orf46, HDX, ARFIP1, ZNF473, APC2, PUM1, NUP153, INSYN2A, RP11-320L11.2, USP37, ADAM20, C5orf34, GNG12,
SMURF1, MTPN, RP11-272L13.4, VCX3A, SGPP1, LEMD3, ZFYVE26, PAGE2, CTBP2P8, USP36, HECTD2, NFYA, ONECUT2, TAF5, TWSG1, RHEB, ZNF433, RBBP5, RASAL2, VCX3B, TNPO2, SUCLA2P2, TUFT1, CSAG4, PAXBP1,
TOP3A, RP11-767N6.2, CHRM4, ZFP37, CABLES2, C9orf153, SLC39A14, RCOR1, EIF4A2P2, CYCS, TOP3B, RP11-393I2.2, ULBP3, IFRD1, WDR76, RP11-30H9.1, PPP1R15A, KYAT1, HES4, E2F1, ZFYVE1, UTP20, NEMP1, SEPTIN7P6, CDKN2AIP,
C10orf90, DUTP2, ZNF146, TAF4B, RHOQP1, TET1P1, WNT16, MAGEA2, CTB-152G17.5, CELF1, HIF1A, C9orf152, DDX6, POLR3D, MOB1A, ZNF484, ZNF695, BAZ1B, GEM, FERMT2, CNTRL, RP11-225N10.3, WDR47, FANCB, OCLM,
MASTL, OR2B2, AKAP9, LRRC66, RBM15, SERPINB2, TXNL4B, ZNF730, MAGEA1, GLA, TICRR, ZNF282, M6PR, MTATP6P19, ZNF789, ARL13B, TRPM7, RP11-420K14.6, REV3L, ATP6V0D1, MIPEPP1, HEPACAM2, ZNF654, ELOVL7, ANKHD1,
RPL7AP65, RP11-1070B7.3, SLC19A2, ZNF221, BRAF, PPT1, ATP6V1B2, PES1, ZNF398, DONSON, RP11-14I17.1, BLZF1, ILRUN, RP11-296A18.5, RAD17P2, MXD1, VDAC1P12, DDX20, CYP7A1, NFKBIE, DDA1, MAP3K19, PSEN1, ACOT9, CHD1,
CDC6, RP11-757C15.4, C2orf66, AC006539.3, ZKSCAN8, RP3-407E4.4, POLR2K, LYPD1, FAM53C, PLEKHF2, NUTM2G, SCYL2, MTCYBP32, NAA50, CHAF1A, LSMEM1, RP11-18B3.2, OR2B6, CCNE2, ARRDC3, AC004951.5, MCM5, RFLNB, EVPLL, SLC3A2
